Organism: Homo sapiens
Source: Harmonizome dataset TISSUES Text-mining Tissue Protein Expression Evidence Scores
Set type: tissue
Association: protein-tissue associations from automated text-mining of biomedical literature
Measurement: association by text-mining

Genes (248):
IHH, ACAN, PTHLH, ALPL, ALPG, ALPP, IGF1, FGFR3, COL2A1, EXT2, PTH, RUNX2, CNMD, EXT1, COL10A1, EPYC, MSLNL, SHOX, MATN1, MMP13, SOX5, SOX6, CRELD2, MATN3, SOX9,
BMP2, COMP, XPO4, PTH1R, ACP3, TRPS1, RCN3, GLI2, USO1, PLEKHA3, SPP1, OSBPL6, VDR, FGF2, FGFR2, PPA1, BGN, TGFB1, BGLAP, COL11A2, FMOD, GDF5, HEBP1, PTCH1, COL11A2P1,
SP7, UXS1, GHR, ESR1, DCN, PCNA, IGFBP2, PAPSS2, CCN2, SLC35D1, THRB, COL13A1, MMP9, MEX3C, SDC3, HIF1A, IGF1R, RPL31, NKX3-2, EVC, FGF1, COL9A1, OGN, WNT9A, IGFBP3,
ATOH8, PRKRA, GLI1, ADAMTS5, RUNX3, TLE5, ADAMTS17, TRAPPC2, MGP, BCO1, PRKG2, CHAD, IFT88, IVD, BMP6, ACP5, GLI3, DSEL, EXTL2, CCND1, HHIP, NTPCR, INS, SPARC, GSAP,
SIK3, IGFBP1, SLC26A2, VEGFA, EXTL1, CHKB, MATN4, FGF23, GH1, IBSP, S100G, CALCA, ATF2, LEP, SMAD5, TNS3, CYP27B1, PAX1, FRZB, MANF, ADAMTS4, RASIP1, IGFBP5, TAOK1, SIX5,
CASP3, GALNS, CAMK1D, C4BPA, GPC6, TIMP1, DGKB, MGAM, FGF9, LYZ, FGFR1, GPANK1, C11orf58, HS6ST2, MMP3, NPHP3, ADAMTS20, EBP, SIX4, ZP3, FGF22, MEPE, HOXC10, NPPC, DEFB105B,
POU6F2, DNAH8, ARSB, RUNX1, HAS2, CILP, IGF2, PLLP, PRICKLE1, SMAD6, TNC, TNNI2, HOXD13, BMP7, HOXD1, LOXL4, EXTL3, PRELP, MEF2C, TDP1, COL9A3, MMP11, PNMA2, PIN1, PLAC8,
EMCN, ANXA8, FGF18, MATN2, GALNT3, HGS, CTSK, BMP3, ADAMTS3, TGFB3, ESR2, PLCE1, KLF5, BMP1, HBA1, GPC4, ANGPTL7, TST, PRSS58, SHOX2, FGFRL1, SPART, HBA2, CFL1, FN1,
PHEX, FGF13, STAG2, THBS3, DNTT, CAMK1, MMP2, TGFBR1, FLT1, NELL2, PHLDA2, PDE11A, BRAF, FAM120A, RXRG, CCN3, NPR2, IGFBP6, PLAA, HTRA1, FGF4, FOSL2, HDAC4, AVIL, GDF7,
SYVN1, LECT2, LOX, INHBB, FOXA3, HOXD4, CARS1, COL1A1, CALU, FGF21, STAT1, STAT5B, TPR, ATF5, SMPD3, SCGB2A1, MAP3K1, FGFBP1, KLF15, ADAMTS9, CYTIP, STEAP1, SRY

Gene list: epiphyseal growth plate
The disk or plate of cartilage interposed between the epiphysis and the shaft of the bone during the period of growth; by its growth the bone increases in length. (BRENDA Tissue and Enzyme Source Ontology, BTO_0000412)
